retinal dystrophy-ataxia-pituitary hormone abnormality-hypogonadism syndrome
Homo sapiens, GenCC gene-disease validity submissions

Identifier: MONDO:0100155

Genes (1):
- PNPLA6 (patatin like domain 6, lysophospholipase): definitive (autosomal recessive, ClinGen) PMID:22996643 PMID:24355708; strong (autosomal recessive, PanelApp Australia) PMID:24355708 PMID:25480986; definitive (autosomal recessive, G2P) PMID:24355708 PMID:25480986
